Phenotype: Aplasia/Hypoplasia of the cerebellar vermis
Species: Homo sapiens
Database: Human Phenotype Ontology gene annotations
Description: Absence or underdevelopment of the vermis of cerebellum.
Identifier: HP:0006817
Synonyms: Cerebellar vermis aplasia/hypoplasia; Hypo/aplastic vermis
Parent terms: is a Abnormal cerebellar vermis morphology; is a Aplasia/Hypoplasia of the cerebellum
Child terms with annotated genes: Cerebellar vermis hypoplasia (313); Agenesis of cerebellar vermis (19); Partial absence of cerebellar vermis (6); Aplasia of the inferior half of the cerebellar vermis (3)
Further genes annotated only to more specific terms: 310

Genes with this phenotype in their diseases (35):
- CABP4 (calcium binding protein 4): Leber congenital amaurosis (ORPHA:65, frequent)
- LRAT (lecithin retinol acyltransferase): Leber congenital amaurosis (ORPHA:65, frequent)
- ACY1 (aminoacylase 1): Aminoacylase 1 deficiency (ORPHA:137754, occasional)
- RPGRIP1 (RPGR interacting protein 1): Leber congenital amaurosis (ORPHA:65, frequent)
- OTX2 (orthodenticle homeobox 2): Leber congenital amaurosis (ORPHA:65, frequent)
- NMNAT1 (nicotinamide nucleotide adenylyltransferase 1): Leber congenital amaurosis (ORPHA:65, frequent)
- IMPDH1 (inosine monophosphate dehydrogenase 1): Leber congenital amaurosis (ORPHA:65, frequent)
- ZIC1 (Zic family zinc finger 1): Isolated Dandy-Walker malformation (ORPHA:217, frequent)
- PCYT1A (phosphate cytidylyltransferase 1A, choline): Leber congenital amaurosis (ORPHA:65, frequent)
- TULP1 (TUB like protein 1): Leber congenital amaurosis (ORPHA:65, frequent)
- CRB1 (crumbs cell polarity complex component 1): Leber congenital amaurosis (ORPHA:65, frequent)
- TMEM67 (transmembrane protein 67): COACH syndrome 1 (OMIM:216360, 3/12)
- RDH12 (retinol dehydrogenase 12): Leber congenital amaurosis (ORPHA:65, frequent)
- ZIC4 (Zic family zinc finger 4): Isolated Dandy-Walker malformation (ORPHA:217, frequent)
- AIPL1 (AIP like 1 HSP90 co-chaperone): Leber congenital amaurosis (ORPHA:65, frequent)
- TUBB4B (tubulin beta 4B class IVb): Leber congenital amaurosis (ORPHA:65, frequent)
- KCNJ13 (potassium inwardly rectifying channel subfamily J member 13): Leber congenital amaurosis (ORPHA:65, frequent)
- USP45 (ubiquitin specific peptidase 45): Leber congenital amaurosis (ORPHA:65, frequent)
- IFT140 (intraflagellar transport 140): Leber congenital amaurosis (ORPHA:65, frequent)
- OPHN1 (oligophrenin 1): X-linked intellectual disability-cerebellar hypoplasia syndrome (ORPHA:137831, occasional)
- PGAP1 (post-GPI attachment to proteins inositol deacylase 1): Autosomal recessive spastic paraplegia type 67 (ORPHA:401820, frequent)
- SPATA7 (spermatogenesis associated 7): Leber congenital amaurosis (ORPHA:65, frequent)
- PRPH2 (peripherin 2): Leber congenital amaurosis (ORPHA:65, frequent)
- GDF6 (growth differentiation factor 6): Leber congenital amaurosis (ORPHA:65, frequent)
- ALMS1 (ALMS1 centrosome and basal body associated protein): Leber congenital amaurosis (ORPHA:65, frequent)
- CEP290 (centrosomal protein 290): Leber congenital amaurosis (ORPHA:65, frequent); Joubert syndrome 5 (OMIM:610188, 10/10)
- ITPR1 (inositol 1,4,5-trisphosphate receptor type 1): spinocerebellar ataxia type 29 (OMIM:117360, 1/1)
- MID1 (midline 1): Opitz GBBB syndrome (ORPHA:2745, occasional)
- GUCY2D (guanylate cyclase 2D, retinal): Leber congenital amaurosis (ORPHA:65, frequent)
- CRX (cone-rod homeobox): Leber congenital amaurosis (ORPHA:65, frequent)
- IQCB1 (IQ motif containing B1): Leber congenital amaurosis (ORPHA:65, frequent)
- RAB3GAP2 (RAB3 GTPase activating non-catalytic protein subunit 2): Autosomal recessive spastic paraplegia type 69 (ORPHA:401830, frequent)
- LCA5 (lebercilin LCA5): Leber congenital amaurosis (ORPHA:65, frequent)
- RD3 (RD3 regulator of GUCY2D): Leber congenital amaurosis (ORPHA:65, frequent)
- RPE65 (retinoid isomerohydrolase RPE65): Leber congenital amaurosis (ORPHA:65, frequent)

Genes in whose patients this phenotype was looked for and not seen (1):
- CEP290 : Senior-Loken syndrome 6 (OMIM:610189, 0/2)
